microRNA set: adenosine transport (GO:0032238)
Species: Homo sapiens
Database: miEAA, GO Annotations indirect mature

microRNAs (146):
hsa-miR-1-3p hsa-miR-106a-3p hsa-miR-1185-1-3p hsa-miR-1185-2-3p hsa-miR-122-3p hsa-miR-124-3p hsa-miR-1249-5p hsa-miR-1251-3p hsa-miR-127-3p hsa-miR-1273h-5p hsa-miR-1277-5p hsa-miR-1281 hsa-miR-1321 hsa-miR-1324 hsa-miR-149-3p hsa-miR-15a-5p hsa-miR-15b-5p hsa-miR-16-5p hsa-miR-1827 hsa-miR-185-5p hsa-miR-186-5p hsa-miR-1910-3p hsa-miR-1910-5p hsa-miR-195-5p hsa-miR-196a-3p
hsa-miR-1976 hsa-miR-202-5p hsa-miR-208a-5p hsa-miR-208b-5p hsa-miR-215-3p hsa-miR-24-3p hsa-miR-2467-3p hsa-miR-2682-5p hsa-miR-29a-3p hsa-miR-29b-3p hsa-miR-29c-3p hsa-miR-3065-3p hsa-miR-30b-3p hsa-miR-30c-1-3p hsa-miR-30c-2-3p hsa-miR-3121-5p hsa-miR-3122 hsa-miR-3150b-3p hsa-miR-3166 hsa-miR-328-5p hsa-miR-34b-5p hsa-miR-3612 hsa-miR-3671 hsa-miR-3688-3p hsa-miR-3688-5p
hsa-miR-3689a-3p hsa-miR-3689b-3p hsa-miR-3689c hsa-miR-3714 hsa-miR-383-3p hsa-miR-3913-5p hsa-miR-3929 hsa-miR-424-5p hsa-miR-4270 hsa-miR-4279 hsa-miR-4281 hsa-miR-4306 hsa-miR-4441 hsa-miR-4445-3p hsa-miR-4449 hsa-miR-4450 hsa-miR-4478 hsa-miR-4481 hsa-miR-4485-5p hsa-miR-449c-5p hsa-miR-450a-1-3p hsa-miR-450b-5p hsa-miR-4510 hsa-miR-4514 hsa-miR-4524b-3p
hsa-miR-4644 hsa-miR-4649-3p hsa-miR-4667-3p hsa-miR-4688 hsa-miR-4692 hsa-miR-4693-3p hsa-miR-4695-5p hsa-miR-4705 hsa-miR-4719 hsa-miR-4722-3p hsa-miR-4722-5p hsa-miR-4728-5p hsa-miR-4739 hsa-miR-4743-3p hsa-miR-4745-5p hsa-miR-4756-5p hsa-miR-4768-3p hsa-miR-4773 hsa-miR-4784 hsa-miR-486-3p hsa-miR-497-5p hsa-miR-503-3p hsa-miR-545-3p hsa-miR-548ac hsa-miR-548al
hsa-miR-548an hsa-miR-548as-3p hsa-miR-548bb-3p hsa-miR-548d-3p hsa-miR-548h-3p hsa-miR-548z hsa-miR-6077 hsa-miR-6127 hsa-miR-6129 hsa-miR-6130 hsa-miR-6133 hsa-miR-650 hsa-miR-6511a-5p hsa-miR-6513-5p hsa-miR-665 hsa-miR-6721-5p hsa-miR-6727-3p hsa-miR-6743-5p hsa-miR-6747-3p hsa-miR-6754-5p hsa-miR-6758-5p hsa-miR-676-3p hsa-miR-6773-3p hsa-miR-6778-3p hsa-miR-6779-5p
hsa-miR-6780a-5p hsa-miR-6782-3p hsa-miR-6785-5p hsa-miR-6788-5p hsa-miR-6797-5p hsa-miR-6799-5p hsa-miR-6808-5p hsa-miR-6838-5p hsa-miR-6856-5p hsa-miR-6857-5p hsa-miR-6883-5p hsa-miR-6888-3p hsa-miR-6893-5p hsa-miR-7-5p hsa-miR-7106-5p hsa-miR-7160-5p hsa-miR-765 hsa-miR-7845-5p hsa-miR-887-5p hsa-miR-93-5p hsa-miR-940
